SH3BP4
Homo sapiens, miEAA, NPInter mature

microRNAs (3):
- hsa-miR-106b-3p
- hsa-miR-193b-3p
- hsa-miR-93-3p
